Organism: Mus musculus
Source: Gene Ontology annotations
Aspect: biological process
Evidence codes: IMP mutant phenotype

Genes annotated directly (1):
- Adam17 (a disintegrin and metallopeptidase domain 17): involved in, IMP PMID:14625290

Further genes annotated to more specific terms (4):
Il3, Kitl, Stat5a, Fcer1g

GO term: regulation of mast cell apoptotic process
Any process that modulates the frequency, rate, or extent of mast cell apoptotic process.
Identifier: GO:0033025
Parent terms: is a regulation of immune system process; is a regulation of myeloid cell apoptotic process; is a regulation of leukocyte apoptotic process
Regulates: regulates mast cell apoptotic process
Child terms with annotated genes: negative regulation of mast cell apoptotic process (4)
